PEX5L-AS1
Homo sapiens, Enrichr library lncHUB lncRNA Co-Expression

Set type: genes whose expression correlates most with the named gene across public RNA-seq samples
Resource: https://amp.pharm.mssm.edu/lnchub/

Genes (100):
- MFN1 (mitofusin 1)
- OR13G1 (olfactory receptor family 13 subfamily G member 1)
- TBCCD1 (TBCC domain containing 1)
- MAGEF1 (MAGE family member F1)
- ATP13A5 (ATPase 13A5)
- PHC3 (polyhomeotic homolog 3)
- NCBP2 (nuclear cap binding protein subunit 2)
- TPRG1 (tumor protein p63 regulated 1)
- NPY5R (neuropeptide Y receptor Y5)
- DNAJC19 (DnaJ heat shock protein family (Hsp40) member C19)
- SLC52A1 (solute carrier family 52 member 1)
- SOX2 (SRY-box transcription factor 2)
- TBL1XR1 (TBL1X/Y related 1)
- MCCC1 (methylcrotonyl-CoA carboxylase subunit 1)
- RGS9BP (regulator of G protein signaling 9 binding protein)
- NEK10 (NIMA related kinase 10)
- POTED (POTE ankyrin domain family member D)
- FAXC (failed axon connections homolog, metaxin like GST domain containing)
- DCDC1 (doublecortin domain containing 1)
- ACTL6A (actin like 6A)
- PSMD2 (proteasome 26S subunit ubiquitin receptor, non-ATPase 2)
- EIF4G1 (eukaryotic translation initiation factor 4 gamma 1)
- SEC62 (SEC62 preprotein translocation factor)
- XXYLT1 (xyloside xylosyltransferase 1)
- GFRA1 (GDNF family receptor alpha 1)
- AADACL2 (arylacetamide deacetylase like 2)
- NPBWR1 (neuropeptides B and W receptor 1)
- OPA1 (OPA1 mitochondrial dynamin like GTPase)
- DVL3 (dishevelled segment polarity protein 3)
- ABCC5 (ATP binding cassette subfamily C member 5)
- DNAAF11 (dynein axonemal assembly factor 11)
- PLD1 (phospholipase D1)
- USP17L7 (ubiquitin specific peptidase 17 like family member 7)
- MINDY4B (MINDY family member 4B)
- POTEC (POTE ankyrin domain family member C)
- ABCF3 (ATP binding cassette subfamily F member 3)
- DENND1B (DENN domain containing 1B)
- ZFP14 (ZFP14 zinc finger protein)
- TMEM14A (transmembrane protein 14A)
- CEBPG (CCAAT enhancer binding protein gamma)
- PRKY (protein kinase Y-linked (pseudogene))
- ADCY1 (adenylate cyclase 1)
- JAKMIP3 (Janus kinase and microtubule interacting protein 3)
- ADH7 (alcohol dehydrogenase 7 (class IV), mu or sigma polypeptide)
- AUTS2 (activator of transcription and developmental regulator AUTS2)
- KRT77 (keratin 77)
- TMEM41A (transmembrane protein 41A)
- ZNF639 (zinc finger protein 639)
- DNAJB11 (DnaJ heat shock protein family (Hsp40) member B11)
- LRRC4 (leucine rich repeat containing 4)
- PDCD10 (programmed cell death 10)
- KCTD15 (potassium channel tetramerization domain containing 15)
- OTOP3 (otopetrin 3)
- LSG1 (large 60S subunit nuclear export GTPase 1)
- SENP2 (SUMO specific peptidase 2)
- YEATS2 (YEATS domain containing 2)
- PCYT1A (phosphate cytidylyltransferase 1A, choline)
- STH (saitohin)
- KCNMB3 (potassium calcium-activated channel subfamily M regulatory beta subunit 3)
- TMEM44 (transmembrane protein 44)
- GOLIM4 (golgi integral membrane protein 4)
- DLG1 (discs large MAGUK scaffold protein 1)
- OR4K15 (olfactory receptor family 4 subfamily K member 15)
- CILK1 (ciliogenesis associated kinase 1)
- LSM14A (LSM14A mRNA processing body assembly factor)
- FAM43A (family with sequence similarity 43 member A)
- CCDC39 (coiled-coil domain 39 molecular ruler complex subunit)
- ALG3 (ALG3 alpha-1,3- mannosyltransferase)
- GSTA4 (glutathione S-transferase alpha 4)
- ATP11B (ATPase phospholipid transporting 11B (putative))
- CCDC177 (coiled-coil domain containing 177)
- DCUN1D1 (defective in cullin neddylation 1 domain containing 1)
- PSD3 (pleckstrin and Sec7 domain containing 3)
- TTC14 (tetratricopeptide repeat domain 14)
- SOX21 (SRY-box transcription factor 21)
- DEFB104A (defensin beta 104A)
- NLK (nemo like kinase)
- PEX5L (peroxisomal biogenesis factor 5 like)
- AKR1C2 (aldo-keto reductase family 1 member C2)
- FXR1 (FMR1 autosomal homolog 1)
- PIK3CA (phosphatidylinositol-4,5-bisphosphate 3-kinase catalytic subunit alpha)
- PRKCI (protein kinase C iota)
- EIF4A2 (eukaryotic translation initiation factor 4A2)
- NDUFB5 (NADH:ubiquinone oxidoreductase subunit B5)
- DUX4 (double homeobox 4)
- EIF2B5 (eukaryotic translation initiation factor 2B subunit epsilon)
- BCL6 (BCL6 transcription repressor)
- BDNF (brain derived neurotrophic factor)
- NDST4 (N-deacetylase and N-sulfotransferase 4)
- AKR1C1 (aldo-keto reductase family 1 member C1)
- VPS8 (VPS8 subunit of CORVET complex)
- KLHL24 (kelch like family member 24)
- MRPL47 (mitochondrial ribosomal protein L47)
- AKR1C3 (aldo-keto reductase family 1 member C3)
- NBPF4 (NBPF member 4)
- FAM131A (family with sequence similarity 131 member A)
- FBXO27 (F-box protein 27)
- NBPF6 (NBPF member 6)
- ZNF383 (zinc finger protein 383)
- IGF2BP2 (insulin like growth factor 2 mRNA binding protein 2)
